recycling endosome to Golgi transport
Canis lupus familiaris, Gene Ontology annotations

The directed movement of substances from recycling endosomes to the Golgi.

Identifier: GO:0071955
Parent terms: is a retrograde transport, endosome to Golgi; is a Golgi vesicle transport
Aspect: biological process
Evidence codes: IBA biological aspect of ancestor

Genes annotated directly (1):
- GCC2 (GRIP and coiled-coil domain containing 2): involved in, IBA
